Organism: Homo sapiens
Source: Enrichr library BioPlex 2017
Set type: proteins that physically interact with the named protein or belong to its complex
Resource: http://bioplex.hms.harvard.edu/

Genes (15):
- CNBP (CCHC-type zinc finger nucleic acid binding protein)
- GPATCH4 (G-patch domain containing 4 (gene/pseudogene))
- MACROH2A2 (macroH2A.2 histone)
- MAGEA4 (MAGE family member A4)
- MAGEB10 (MAGE family member B10)
- NIFK (nucleolar protein interacting with the FHA domain of MKI67)
- NPM1 (nucleophosmin 1)
- PES1 (pescadillo ribosomal biogenesis factor 1)
- PRR11 (proline rich 11)
- PUM3 (pumilio RNA binding family member 3)
- RBM34 (RNA binding motif protein 34)
- RPL30 (ribosomal protein L30)
- RPL37A (ribosomal protein L37a)
- SART3 (spliceosome associated factor 3, U4/U6 recycling protein)
- WDR55 (WD repeat domain 55)

Gene list: RPL7L1
